Gene list: ZNHIT2
Species: Homo sapiens
Database: Enrichr library BioPlex 2017
Set type: proteins that physically interact with the named protein or belong to its complex
Resource: http://bioplex.hms.harvard.edu/

Genes (17):
DNAJC11, CD2BP2, TSSC4, DEF8, SNRNP40, ECD, GPR156, RAPGEF5, TULP2, TFDP3, AAR2, RUVBL1, SKAP1, CBLC, RUVBL2, KIAA1143, CDH5
